# Vohwinkel syndrome

Organism: Mus musculus
Source: Rat Genome Database disease ontology annotations
Evidence codes: IMP mutant phenotype; ISO sequence orthology

A syndrome characterized by severe, honeycomb-patterned palmoplantar keratosis, constrictions on the fingers and toes leading to autoamputation and mild to moderate congenital sensorineural hearing loss that has material basis in heterozygous mutation in the GJB2 gene on chromosome 13q12.11.

Genes annotated directly (1):
- Gjb2 (gap junction protein, beta 2): IMP PMID:12837696; ISO from CTD; ISO from OMIM; 3 more

Identifier: DOID:0111339
Synonyms: congenital deafness with keratopachydermia and constrictions fo fingers and toes; congenital deafness with keratopachydermia and constrictions of fingers and toes; keratoderma hereditarium mutilans; KHM; mutilating keratoderma; mutilating keratoderma of Vohwinkel
Parent terms: is a autosomal dominant disease; is a sensorineural hearing loss; is a syndrome; is a palmoplantar keratosis; is a Congenital Hand Deformities; is a Multiple Abnormalities
